Set: Progesterone
Species: Homo sapiens
Database: Harmonizome dataset MW Enzyme Metabolite Associations
Description: A C21-steroid hormone in which a pregnane skeleton carries oxo substituents at positions 3 and 20 and is unsaturated at C(4)-C(5). As a hormone, it is involved in the female menstrual cycle, pregnancy and embryogenesis of humans and other species. (Chemical Entities of Biological Interest Ontology, CHEBI_17026)
Link: https://www.kegg.jp/entry/C00410
Set type: metabolite
Association: protein-metabolite associations from low-throughput or high-throughput metabolomics studies
Measurement: association by data aggregation

Genes (11):
SRD5A2, SRD5A3, CYP17A1, CYP11B2, SRD5A1, AKR1D1, HSD3B1, CYP11B1, CYP21A2, HSD3B2, AKR1C1
